Organism: Homo sapiens
Source: Enrichr library WikiPathways 2016
Set type: genes taking part in a curated pathway
Resource: http://www.wikipathways.org/index.php/Download_Pathways

Genes (9):
- ERBB4 (erb-b2 receptor tyrosine kinase 4)
- MIR126 (microRNA 126)
- RGS16 (regulator of G protein signaling 16)
- TNF (tumor necrosis factor)
- MIR143 (microRNA 143)
- CXCL12 (C-X-C motif chemokine ligand 12)
- KLF2 (KLF transcription factor 2)
- MYB (MYB proto-oncogene, transcription factor)
- PRL (prolactin)

Gene list: EV release from cardiac cells and their functional effects Homo sapiens WP3297
